Kinase: TRIB3 (tribbles pseudokinase 3)
Organism: Homo sapiens
Source: KEA3, PhosD.All library
Content: substrates predicted by PhosD

Predicted substrates (191):
ABL1, AKT1, AKT3, ANKRD28, ARRB1, BARD1, BCL6, BMPR2, BSG, CAMK1, CAMK1D, CAMK4, CBFA2T2, CBFA2T3, CDK1, CDK2, CDK3, CDK4, CDKN2C, CHUK, CLPB, CLTCL1, COPS5, COPS6, CTNNB1,
DCAF1, DCUN1D1, DDX3X, DDX5, DMAP1, DYRK1B, EGFR, ELAVL1, ERCC6, EWSR1, FEM1B, FGFR1, FN1, FUS, FYN, GFI1, GIT1, GRK2, GSK3A, GSK3B, HECW2, HIPK3, HLA-B, HNRNPA2B1, HNRNPAB,
HNRNPD, HNRNPDL, HNRNPF, HNRNPH1, HNRNPH2, HNRNPH3, HOXA9, HOXB8, IBTK, IGF1R, IKBKB, IKBKE, IL6ST, INSR, IRAK1, ITGB4, JAK2, JUP, KCNJ4, KDM1A, KIR2DS1, KLF4, KLF5, KPNA1, KPNB1,
KSR2, LARP4, LASP1, LATS1, LCK, LPXN, LYN, MAP2K1, MAP2K7, MAP3K3, MAPK1, MAPK14, MAPK3, MAPK6, MAPK8, MAPK9, MAPKAPK3, MCM3AP, MLKL, MTOR, MTREX, N4BP2, NCOR1, NCOR2, NFKB1,
NFKB2, NUCLEOLIN, OTUD4, PABPC1, PASK, PBX1, PBX2, PDPK1, PHYHIP, PIK3CA, PIK3CB, PKNOX1, PLCB1, PPP1R12B, PPP2R1A, PPP2R1B, PPP2R5A, PPP2R5B, PPP2R5C, PPP2R5D, PPP2R5E, PRDM14, PRKAA1, PRKCB, PRKCD,
PRKCQ, PRKCZ, PRKDC, PTK2B, RAD54B, RAF1, RALYL, RASGRP3, RBM14, RBM4, RBM48, RBPJ, RCOR1, REL, RELA, RELB, RNF138, RPS6KC1, RRP12, RUNX1, RUNX1T1, RUNX2, SGK1, SMURF1, SMYD3,
SNRNP70, SORL1, SP1, SPEN, SQSTM1, SRC, SRPK1, STAT1, STAT3, STK24, STK25, STK40, SYNCRIP, TAF15, TBP, TES, TIAL1, TLX2, TNFAIP3, TP53, TP63, TRIB3, TRIP6, TRRAP, TSN,
UBQLN4, VAV1, VAV3, VCAM1, WNK1, ZBTB16, ZDHHC17, ZEB2, ZHX1, ZMAT2, ZMYND11, ZNF24, ZNF384, ZNF652, ZRANB1, ZYG11B
